neurotransmitter reuptake
Macaca mulatta, Gene Ontology annotations

The directed movement of neurotransmitter molecules from the extrasynaptic space into the presynaptic cytosol.

Identifier: GO:0098810
Parent terms: is a neurotransmitter uptake; is a establishment of localization in cell
Child terms with annotated genes: dopamine uptake involved in synaptic transmission (1); serotonin uptake (9); amino acid neurotransmitter reuptake (1)
Aspect: biological process
Evidence codes: IEA electronic annotation

Genes annotated directly: involved in, IEA (4):
- SLC1A2 (solute carrier family 1 member 2)
- SLC6A1 (solute carrier family 6 member 1)
- SLC6A2 (solute carrier family 6 member 2)
- SLC6A4 (solute carrier family 6 member 4)

Further genes annotated to more specific terms (8):
- SLC18A1 (solute carrier family 18 member A1)
- SLC18A2 (solute carrier family 18 member A2)
- SLC18A3 (solute carrier family 18 member A3)
- SLC18B1 (solute carrier family 18 member B1)
- SLC22A1 (solute carrier family 22 member 1)
- SLC22A2 (solute carrier family 22 member 2)
- SLC22A3 (solute carrier family 22 member 3)
- SLC29A4 (solute carrier family 29 member 4)
